# PMC2820080__F4

Organism: Homo sapiens
Source: Harmonizome dataset PFOCR Pathway Figure Associations 2024
Set type: pathway
Association: protein-pathway associations extracted from figures in published literature
Measurement: association by literature curation

Transcriptome Profiles of Carcinoma-in-Situ and Invasive Non-Small Cell Lung Cancer as Revealed by SAGE (Pathway Figure Optical Character Recognition, )

Genes (42):
- DSP (desmoplakin)
- LUM (lumican)
- GPNMB (glycoprotein nmb)
- SPARC (secreted protein acidic and cysteine rich)
- LIM2 (lens intrinsic membrane protein 2)
- SBSN (suprabasin)
- CNFN (cornifelin)
- PCDH1 (protocadherin 1)
- IGFBP4 (insulin like growth factor binding protein 4)
- FOSL2 (FOS like 2, AP-1 transcription factor subunit)
- MAL2 (mal, T cell differentiation protein 2)
- CD109 (CD109 molecule)
- TIMP2 (TIMP metallopeptidase inhibitor 2)
- NAMPT (nicotinamide phosphoribosyltransferase)
- CDKN3 (cyclin dependent kinase inhibitor 3)
- CCR2 (C-C motif chemokine receptor 2)
- SFN (stratifin)
- LMNA (lamin A/C)
- TGFBI (transforming growth factor beta induced)
- MGA (MAX dimerization protein MGA)
- SI (sucrase-isomaltase)
- EGFL7 (EGF like domain multiple 7)
- ENG (endoglin)
- EHD2 (EH domain containing 2)
- SRR (serine racemase)
- CXCL14 (C-X-C motif chemokine ligand 14)
- SERPINE1 (serpin family E member 1)
- MSN (moesin)
- LTBP2 (latent transforming growth factor beta binding protein 2)
- SMC4 (structural maintenance of chromosomes 4)
- STAB1 (stabilin 1)
- NCCRP1 (NCCRP1, F-box associated domain containing)
- PI3 (peptidase inhibitor 3)
- YWHAZ (tyrosine 3-monooxygenase/tryptophan 5-monooxygenase activation protein zeta)
- ADM (adrenomedullin)
- GNG11 (G protein subunit gamma 11)
- DST (dystonin)
- KRT14 (keratin 14)
- PC (pyruvate carboxylase)
- MALL (mal, T cell differentiation protein like)
- CSTA (cystatin A)
- HSPB1 (heat shock protein family B (small) member 1)

Study: PMC2820080
Link: https://pfocr.wikipathways.org/figures/PMC2820080__F4.html
